# somatic recombination of immunoglobulin gene segments

Organism: Canis lupus familiaris
Source: Gene Ontology annotations
Aspect: biological process
Evidence codes: IBA biological aspect of ancestor; IEA electronic annotation

The process in which immunoglobulin genes are formed through recombination of the germline genetic elements, as known as immunoglobulin gene segments, within a single locus.

Genes annotated directly (1):
- MSH3 (mutS homolog 3): involved in, IBA; IEA

Further genes annotated to more specific terms (13):
MSH2, SANBR, YY1, EXOSC6, NFKBIZ, BATF, PRKDC, SMC2, TCF3, CYREN, CD40LG, LIG4, XRCC4

Identifier: GO:0016447
Synonyms: somatic recombination of antibody gene segments
Parent terms: is a somatic diversification of immune receptors via germline recombination within a single locus; is a somatic diversification of immunoglobulins
Child terms with annotated genes: somatic recombination of immunoglobulin genes involved in immune response (6); immunoglobulin V(D)J recombination (7)
